cytoskeleton organization
Aspergillus nidulans FGSC A4, Gene Ontology annotations

A process that is carried out at the cellular level which results in the assembly, arrangement of constituent parts, or disassembly of cytoskeletal structures.

Identifier: GO:0007010
Synonyms: cytoskeleton organisation
Parent terms: is a organelle organization
Child terms with annotated genes: microtubule cytoskeleton organization (67); actin cytoskeleton organization (72); cortical cytoskeleton organization (29); establishment or maintenance of cytoskeleton polarity (9); septin cytoskeleton organization (8)
Aspect: biological process
Evidence codes: IBA biological aspect of ancestor; IEA electronic annotation

Genes annotated directly: involved in, IBA (5):
- ANIA_11164 (putative Ran-binding protein (RanBP10))
- ANIA_06611 (FAR11/STRIP family protein)
- ANIA_04453 (MDM20/NAA25 family protein)
- ANIA_05677 (GTPase-activating protein RGD2)
- ANIA_04963 (formin-binding protein HOF1)

Genes annotated directly: involved in, IEA (5):
ANIA_03185, ANIA_09359, benA, capA, tubA

Further genes annotated to more specific terms (140):
- acnA
- alpA (protein alpA)
- AN1361
- ANIA_00108 (tubulin-specific chaperone D)
- ANIA_00112 (Arf family guanine nucleotide exchange factor geaA)
- ANIA_00113 (protein bud3)
- ANIA_00140 (actin-related protein 3)
- ANIA_00163 (rho GDP-dissociation inhibitor)
- ANIA_00267 (putative calmodulin)
- ANIA_00306 (actin-related protein 2/3 complex subunit 2)
- ANIA_00673 (actin-related protein 2)
- ANIA_00697 (uncharacterized protein)
- ANIA_00715 (survivin)
- ANIA_00837 (putative gelsolin repeat protein)
- ANIA_00979 (uncharacterized protein)
- ANIA_01005 (protein gcpF)
- ANIA_01099 (protein phosphatase regulator BUD14)
- ANIA_01306 (gelsolin family protein)
- ANIA_01335 (WD40 repeat domain-containing protein)
- ANIA_01424 (uncharacterized protein)
- ANIA_01462 (cytoskeletal protein-binding protein SLA1)
- ANIA_01768 (uncharacterized protein)
- ANIA_01935 (calponin homology domain protein)
- ANIA_02101 (protein migA)
- ANIA_02128 (putative microtubule associated protein (Ase1))
- ANIA_02176 (protein gcpD)
- ANIA_02222 (GTPase-activating protein GCS1)
- ANIA_02247 (uncharacterized protein)
- ANIA_02317 (cofilin)
- ANIA_02756 (protein slaB)
- ANIA_02886 (protein katA)
- ANIA_03022 (putative tubulin-specific chaperone c)
- ANIA_03062 (protein pcpA)
- ANIA_03171 (putative Rho-like small GTPase)
- ANIA_03691 (putative AAA family ATPase)
- ANIA_03696 (epsin)
- ANIA_03724 (uncharacterized protein)
- ANIA_03732 (DUF2013 domain-containing protein)
- ANIA_04085 (protein phosphatase 2A structural subunit TPD3)
- ANIA_04168 (SYLF and SH3 domain-containing protein)
- ANIA_04171 (PH domain protein)
- ANIA_04274 (putative ARF GTPase activator (Csx2))
- ANIA_04496 (putative polarized growth protein (Boi2))
- ANIA_04561 (protein phnB)
- ANIA_04615 (protein surG)
- ANIA_04664 (protein nudN)
- ANIA_04706 (type II myosin)
- ANIA_04867 (protein gcpC)
- ANIA_04919 (actin-related protein 2/3 complex subunit 5 family protein)
- ANIA_05082 (uncharacterized protein)
- ANIA_05116 (tubulin-folding cofactor B)
- ANIA_05126 (protein HookA)
- ANIA_05403 (uncharacterized protein)
- ANIA_05451 (ubiquitin domain-containing protein DSK2)
- ANIA_05529 (serine/threonine protein kinase CBK1)
- ANIA_05531 (putative tubulin-specific chaperone)
- ANIA_05592 (Rho family guanine nucleotide exchange factor CDC24)
- ANIA_05648 (uncharacterized protein)
- ANIA_05671 (SLM1 family PH domain-containing protein)
- ANIA_05686 (tropomyosin tpmA)
- ANIA_05778 (WD40 repeat domain-containing protein)
- ANIA_05815 (aurora family serine/threonine-protein kinase)
- ANIA_05829 (putative nuclear migration protein)
- ANIA_05873 (protein gcpB)
- ANIA_06187 (uncharacterized protein)
- ANIA_06323 (protein nudM)
- ANIA_06341 (coronin)
- ANIA_06685 (putative cellular morphogenesis protein (Rax2))
- ANIA_06732 (putative cytokinesis EF-hand protein Cdc4)
- ANIA_06908 (FHA domain protein)
- ANIA_06914 (EF-hand superfamily Ca2+-modulated protein)
- ANIA_07283 (cysteine-rich PDZ-binding protein)
- ANIA_07289 (twinfilin)
- ANIA_07576 (GTPase-activating protein LRG1)
- ANIA_07707 (alpha-actinin, sarcomeric (f-actin cross linking protein))
- ANIA_08065 (actin-related protein 2/3 complex subunit 3)
- ANIA_08120 (protein gcpE)
- ANIA_08698 (actin-related protein 2/3 complex subunit 4 family protein)
- ANIA_08831 (amphiphysin-like protein RVS161)
- ANIA_08862 (myosin 2)
- ANIA_08877 (ELMO/CED-12 family protein)
- ANIA_09463 (putative Ras GTPase activating protein)
- ANIA_09467 (protein phosphatase 2A regulatory subunit RTS1)
- ANIA_10137 (WD40 repeat domain-containing protein)
- ANIA_10225 (uncharacterized protein)
- ANIA_10288 (uncharacterized protein)
- ANIA_10515 (putative serine/threonine protein kinase)
- ANIA_10627 (tubulin alpha chain)
- ANIA_10743 (BAR domain-containing protein)
- ANIA_10942 (WD40 repeat domain-containing protein)
- ANIA_10980 (uncharacterized protein)
- ANIA_11104 (WASP family protein)
- ANIA_11123 (uncharacterized protein)
- apsA (protein apsA)
- aspD (septin CDC10)
- bcp1
- bimC
- bimG
- bud4 (protein bud4)
- camA
- cap1
- cap2 (F-actin-capping protein subunit beta)
- cdc31 (centrin)
- cdc42 (Rho family GTPase cdc42)
- cdc48 (AAA family ATPase CDC48)
- cdcA (phosphoprotein phosphatase CDC14)
- chsA (chitin synthase class I)
- eb1 (microtubule-binding protein BIM1)
- end3 (cytoskeletal adaptor protein SagA)
- kin1 (protein kin1)
- kipA (protein kipA)
- kipB (kinesin family protein kipB)
- klpA
- mipA
- myoA
- npl4 (nuclear protein localization protein 4)
- nudA (dynein heavy chain)
- nudE
- nudF (dynein regulator nudF)
- nudG (dynein light chain nudG)
- nuf2 (kinetochore-associated Ndc80 complex subunit NUF2)
- pbsA
- pfy1 (profilin)
- plkA (protein plkA)
- racA (Rho family GTPase racA)
- rho2 (putative Rho GTPase Rho 2)
- rho3 (Rho family GTPase RHO3)
- rhoA
- rhoC
- rrd1
- rrd2
- sac6 (fimbrin)
- sepA
- sepH
- skpA (SCF ubiquitin ligase subunit skpA)
- stu1
- tubB
- tubC
- tvp38
- ubx1
